microRNA set: Microfilaments
Species: Homo sapiens
Database: miEAA, miRWalk Organs mature

microRNAs (1):
hsa-miR-1-3p
